Organism: Homo sapiens
Source: DisGeNET, all sources
Class: Disease or Syndrome

Score 0.3 or more (1):
- G6PD (glucose-6-phosphate dehydrogenase)

Score below 0.1, mostly text-mined (6):
- DECR1 (2,4-dienoyl-CoA reductase 1)
- GABPA (GA binding protein transcription factor subunit alpha)
- NFE2L2 (NFE2 like bZIP transcription factor 2)
- TGFB1 (transforming growth factor beta 1)
- NOX1 (NADPH oxidase 1)
- NOX4 (NADPH oxidase 4)

Disease: Phagocyte Bactericidal Dysfunction
UMLS: C0031306
